# cellular protein modification process

Organism: Homo sapiens
Source: miEAA, miRPathDB GO Biological process mature

microRNAs (139):
- hsa-let-7a-5p
- hsa-let-7c-5p
- hsa-miR-100-5p
- hsa-miR-101-3p
- hsa-miR-103a-3p
- hsa-miR-106b-5p
- hsa-miR-107
- hsa-miR-124-3p
- hsa-miR-125a-5p
- hsa-miR-125b-5p
- hsa-miR-126-3p
- hsa-miR-128-3p
- hsa-miR-130a-3p
- hsa-miR-130b-3p
- hsa-miR-132-3p
- hsa-miR-133b
- hsa-miR-135a-5p
- hsa-miR-138-5p
- hsa-miR-140-5p
- hsa-miR-141-3p
- hsa-miR-142-3p
- hsa-miR-145-5p
- hsa-miR-146a-5p
- hsa-miR-148a-3p
- hsa-miR-148b-3p
- hsa-miR-152-3p
- hsa-miR-153-3p
- hsa-miR-155-5p
- hsa-miR-15a-5p
- hsa-miR-15b-5p
- hsa-miR-16-5p
- hsa-miR-17-3p
- hsa-miR-17-5p
- hsa-miR-181a-5p
- hsa-miR-181b-5p
- hsa-miR-181c-5p
- hsa-miR-182-5p
- hsa-miR-183-5p
- hsa-miR-185-5p
- hsa-miR-186-5p
- hsa-miR-18a-5p
- hsa-miR-191-5p
- hsa-miR-192-5p
- hsa-miR-193a-3p
- hsa-miR-193b-3p
- hsa-miR-195-5p
- hsa-miR-199a-3p
- hsa-miR-199a-5p
- hsa-miR-19a-3p
- hsa-miR-19b-3p
- hsa-miR-200a-3p
- hsa-miR-200b-3p
- hsa-miR-200c-3p
- hsa-miR-203a-3p
- hsa-miR-205-5p
- hsa-miR-206
- hsa-miR-20a-5p
- hsa-miR-20b-5p
- hsa-miR-21-5p
- hsa-miR-210-3p
- hsa-miR-212-3p
- hsa-miR-214-3p
- hsa-miR-215-5p
- hsa-miR-218-5p
- hsa-miR-22-3p
- hsa-miR-221-3p
- hsa-miR-223-3p
- hsa-miR-26a-5p
- hsa-miR-26b-5p
- hsa-miR-27a-3p
- hsa-miR-27b-3p
- hsa-miR-29a-3p
- hsa-miR-29b-3p
- hsa-miR-29c-3p
- hsa-miR-30a-5p
- hsa-miR-30b-5p
- hsa-miR-30c-5p
- hsa-miR-30d-5p
- hsa-miR-30e-5p
- hsa-miR-31-5p
- hsa-miR-32-5p
- hsa-miR-3201
- hsa-miR-323a-3p
- hsa-miR-33a-5p
- hsa-miR-340-5p
- hsa-miR-34a-3p
- hsa-miR-34a-5p
- hsa-miR-34b-5p
- hsa-miR-34c-5p
- hsa-miR-3617-5p
- hsa-miR-3659
- hsa-miR-365a-3p
- hsa-miR-376a-5p
- hsa-miR-424-5p
- hsa-miR-429
- hsa-miR-448
- hsa-miR-449a
- hsa-miR-451a
- hsa-miR-452-5p
- hsa-miR-4524a-5p
- hsa-miR-4524b-5p
- hsa-miR-4526
- hsa-miR-454-3p
- hsa-miR-4716-3p
- hsa-miR-4723-5p
- hsa-miR-4791
- hsa-miR-486-3p
- hsa-miR-487b-3p
- hsa-miR-494-3p
- hsa-miR-497-5p
- hsa-miR-503-5p
- hsa-miR-505-5p
- hsa-miR-518c-3p
- hsa-miR-519a-3p
- hsa-miR-519c-3p
- hsa-miR-541-5p
- hsa-miR-543
- hsa-miR-574-3p
- hsa-miR-582-5p
- hsa-miR-615-3p
- hsa-miR-625-5p
- hsa-miR-646
- hsa-miR-6730-3p
- hsa-miR-6794-5p
- hsa-miR-6805-5p
- hsa-miR-6838-5p
- hsa-miR-6870-5p
- hsa-miR-7-5p
- hsa-miR-708-5p
- hsa-miR-7111-5p
- hsa-miR-744-5p
- hsa-miR-892b
- hsa-miR-9-3p
- hsa-miR-9-5p
- hsa-miR-92a-3p
- hsa-miR-92b-3p
- hsa-miR-93-5p
- hsa-miR-96-5p
- hsa-miR-98-5p
